GO term: dihydroorotate dehydrogenase activity
Species: Pseudomonas aeruginosa PAO1
Database: Gene Ontology annotations
Description: Catalysis of the reaction: (S)-dihydroorotate + A = AH(2) + orotate.
Identifier: GO:0004152
Parent terms: is a oxidoreductase activity, acting on the CH-CH group of donors
Child terms with annotated genes: dihydroorotate dehydrogenase (quinone) activity (1)
Aspect: molecular function
Evidence codes: IBA biological aspect of ancestor; IEA electronic annotation

Genes annotated directly (1):
- pyrD (dihydroorotate dehydrogenase): enables, IEA; IBA
